# EGR1 (early growth response 1)

Organism: Homo sapiens
Source: ChEA3 tissue library, fibroblast
Content: genes co-expressed with the factor in samples of this tissue

Co-expressed genes (300):
FOS, FOSB, ZFP36, NFKBIZ, BICC1, EGR3, NR4A1, TBL1XR1, CSNK1A1, DPYSL2, NOS2P3, ARID5B, CHP1, RUNX1T1, EEF1A1P2, DUSP1, RAP2B, FNIP1, TAPBP, CFAP97D1, CX3CL1, GGT6, STAT2, PDXDC2P, SERPINA10,
PPP1CB, RP11-9D8.1, ARRDC3, ERO1A, CIROZ, EEF1A1P25, RP11-111F16.2, SEC22B, MIDEAS, EEF1A1P36, PTEN, TOB1, CLEC7A, ZFP36L2, ZFP36L1, SFTPB, BNC2, CTTN, MIER1, RP11-278L15.6, PRXL2C, LYL1, RP11-749H20.3, C2orf81, OTUD6A,
AC006386.1, AC012005.1, ZDHHC8BP, EEF1GP1, TLK1, NBPF17P, FAM114A1, LUM, CFAP69, C6orf62, ZNF662, RP11-288E14.2, RP11-407P2.1, IFITM2, SAR1A, BHLHE40, LRRD1, FTLP2, FTLP5, NR1I3, PTPN7, SH2D6, AC156455.2, DMBT1L1, PLA2G2D,
LRTM1, LILRB5, RP11-307A17.2, CNBD2, FAM227A, RPL3P9, RP5-1000K24.2, SRSF6, CXCL16, PDE6A, RP11-74M13.4, EFCAB6, RP11-362F19.2, FCRL2, RPL7P33, PCDHGA8, RPL7P8, WHAMMP3, RP11-611O2.3, SLFN12L, EIF2S3, CFAP107, EYS, CTD-2158P22.1, BTBD19,
JAK3, EEF1A1P34, PLEKHH2, RPL3P6, ANKRD10, TCF23, TRA2A, RPS16P9, PRRG4, PRDM1, RP5-988G15.1, RSPH10B, ATP6V0D2, FTLP14, RP11-64K7.1, RSPH10B2, ABCA13, RPL7P50, KCNE3, NR4A2, RERG, JUNB, EEF1A1P8, DISP2, PTCHD1,
CYP2B7P, VAV1, ANXA2P1, RP11-778D9.4, PLEKHD1, ATF3, EGR2, ETV6, TRAPPC3L, IKZF3, CAPZA1, ANKRD45, RPL3P5, TRIB1, VMP1, ARHGAP15, N4BP2L2, MARCKS, ZFX, CCDC198, RP11-371A22.1, TOR1AIP2, RBMS3, FTL, ARHGAP1,
RP11-466F5.6, AC079834.1, ACSM2A, YWHAQP5, AC067945.3, XAF1, OPRD1, SLC30A2, HAMP, MDM2, MDS2, CEACAM22P, ABHD1, TRAPPC2, MEFV, CCL22, RP11-62E14.2, MZB1, SPCS2P4, RNF217, PIP4K2A, RP11-484L7.2, HSP90AA6P, SEC14L4, TASL,
RPL7P12, CYP46A1, IAH1, RPL3P8, ZC3H11B, TRPV3, RRN3P1, TMEM191C, BOLL, SLC24A2, SLC14A2, PINLYP, ZC3H12D, TNFSF14, DNAAF1, LSM12, RP11-153M7.3, HYAL4, SCN11A, R3HDM2, IARS2P1, RP11-85G20.2, TNFRSF9, OR4A14P, GAPDHP74,
UBE2B, RDH16, DUOX2, HOGA1, THUMPD1, TAS2R4, PAEP, IFITM3, STRC, TCF7L2, ZNF169, GABRG3, PRDM2, CACUL1, SLC22A11, PARP14, RP11-100N21.1, NLRP12, RP11-85G20.1, AC110926.4, EXOC3L2, CFAP221, AEBP2, TCIM, LA16C-431H6.6,
SDR42E1, CD163, FUT6, PDS5B, IYD, BMP8B, AGXT, RPL3P12, RPL5P8, RPL21P2, PSG10P, VWA5B1, CD84, GRM7, RP11-439L8.2, P2RX7, FCAR, WNT9B, LPO, RPL7P32, GNG7, RPL3P1, ANKLE1, FAM47E, SPN,
ZNF345, TMEM239, RP11-57G10.1, IER2, CSF3R, CLMN, EEF1A1P26, C4BPB, HES1, APOBEC3G, RPL23AP74, TSPYL1, AP002962.1, NOS1, WEE1, WDR93, HSPB3, AC018738.2, PIGR, BNIP3L, AGO3, FKBP1C, RPS18P13, CCDC122, DGKB,
LILRB1, DNAJC16, CCL28, NACA3P, KCNA7, FAM221A, CASP1, SUSD6, AC016712.1, LDHAL6CP, RPS3AP47, LILRA6, ZNF665, ATP1A4, CAGE1, MOB1A, EIF3EP2, SLC13A5, DOCK5, CLEC4C, PPP1R15B, RNF222, RPL21P127, FBXL20, DCUN1D4
